Organism: Homo sapiens
Source: Enrichr library DisGeNET
Set type: genes associated with a disease
Resource: https://www.disgenet.org

Genes (15):
ACTN4 ADA ARHGDIA BGN DCN FN1 LAMB2 NPHS1 NPHS2 NUP93 PLCE1 WDR73 WT1 WT3 ZNF592

Gene set: Diffuse mesangial sclerosis (disorder)
